Gene class: Single cell expression cluster 25: Hepatocytes - Plasma protein synthesis & secretion
Species: Homo sapiens
Database: Human Protein Atlas

Genes (129):
SERPINA6, SCP2, PON1, VTN, C6, LBP, SLCO1B1, C3, CPN1, C8A, RTL4, CYP2A7, NPC1L1, GPLD1, CYP3A7, DHODH, PROC, AGT, CCL16, AMDHD1, ITIH1, FETUB, C1orf226, MSMO1, CYP2B6,
LCAT, ORM2, DHCR7, UGT2B10, FGA, C4BPB, AMBP, SAA2-SAA4, MMUT, ANGPTL8, APOF, NPBWR1, UGT1A3, HJV, NSDHL, SCD, APOB, IDI1, SPRYD4, C5, HRG, AHSG, SC5D, HPX, ANGPTL3,
AGXT, SERPINA11, PROZ, SERPINA1, HSD17B13, CP, CYP2A6, A2M, ASS1, SLC22A25, SAA1, MVD, ACAT2, CFHR3, C4BPA, GC, THRSP, F9, C9, FGL1, MASP2, ITIH3, ACOT12, CRP, CYP2C8,
TMPRSS6, MST1, GCDH, FOXD4, ACADSB, ORM1, PGLYRP2, TDO2, HABP2, SLC27A5, C8B, HP, GLYCTK, HAMP, C8G, SERPIND1, SERPINA7, F13B, CYB5A, CFHR5, LPA, HAO1, ERG28, UGT2B15, STEAP3,
SAA2, PCDHGA8, ENSG00000273171, CFHR4, ITIH2, UROC1, TFR2, ARID3C, GSTM1, SLC38A4, UGT1A1, GLTPD2, FGG, AKR1C8, LRRC3, GYS2, CPB2, ATF5, SAA4, CYP3A7-CYP3A51P, LECT2, CYP2C9, CFHR2, FGB, CFHR1,
RIDA, F2, MMAB, DHCR24
